Organism: Homo sapiens
Source: miEAA, NPInter mature

microRNAs (11):
hsa-miR-1183, hsa-miR-1228-3p, hsa-miR-1253, hsa-miR-135a-3p, hsa-miR-138-2-3p, hsa-miR-299-3p, hsa-miR-29b-1-5p, hsa-miR-3162-5p, hsa-miR-3202, hsa-miR-4313, hsa-miR-920

microRNA set: SEZ6L2
